Regulator: SAFB2 (scaffold attachment factor B2)
Species: Homo sapiens
Database: RegNetwork

Targets (4):
CHGB ESR1 SAFB SORBS3
